# WDR26

Organism: Homo sapiens
Source: Enrichr library huMAP
Set type: proteins that physically interact with the named protein or belong to its complex
Resource: http://proteincomplexes.org/

Genes (9):
- RANBP10 (RAN binding protein 10)
- MAEA (macrophage erythroblast attacher, E3 ubiquitin ligase)
- MKLN1 (muskelin 1)
- GID4 (GID complex subunit 4 homolog)
- GID8 (GID complex subunit 8 homolog)
- RMND5A (required for meiotic nuclear division 5 homolog A)
- ZMYND19 (zinc finger MYND-type containing 19)
- ARMC8 (armadillo repeat containing 8)
- YPEL5 (yippee like 5)
